Organism: Danio rerio
Source: FishEnrichr library Phenotype GeneRIF Predicted zscore
Set type: genes predicted for the term from their co-expression with genes already linked to it

Genes (61):
fosab zic3 dnaaf11 lurap1 pgr gsdf sult4a1 tcf7l2 gcgrb avpr1ab bhlhe41 celf2 nr4a3 fgf1a cnr1 pth4 crmp1 fgf23 dmrt1 dlx6a npas4a kcnip3b ndr2 amh ghsra
hsp70.3 nr5a1a mapk8b cc2d2a disp1 mtf1 olfm1b myo7aa aicda slit2 nptx2a cyp21a2 bbs7 stmn4 ifng1r msi2b lepr cyp11a1.2 piwil1 fgf5 bhlhe40 hdac9b sim1a gdnfa hsp90aa1.2
msc nsfa tnni1a kif1b per2 rxfp1 paqr7b reep6 pcdh15a kctd12.1 scube1

Set: regulation of circadian rhythm
